microRNA set: LMCD1-AS1
Species: Homo sapiens
Database: miEAA, NPInter mature

microRNAs (1):
- hsa-miR-345-5p
